Organism: Homo sapiens
Source: RegNetwork

Targets (8):
AGO1, AGO2, DCP2, LSM8, SMAD4, TTF2, UPF1, YWHAG

Regulator: DCP1A (decapping mRNA 1A)
